Organism: Homo sapiens
Source: GeneSigDB
Tissue: Lymphoma
Study organism: Human
Platform: Custom cDNA Array
Source paper: PMID 15755681, SuppTable21

Genes (40):
NR1D1, DAXX, ICAM1, ATP2C1, HSPA1A, TOP2A, NFATC3, BCL3, AKAP11, POLR2H, RPA1, CD79B, RASSF1, ATM, IL2RG, IL1R2, EGF, CDC42, HSPA1L, PRKDC, CDC25B, GABPB1, GZMA, BCL2, STIP1,
CR2, RAB29, CD3D, RIPK2, BAG4, MSH2, RGS14, E2F4, TGFB1, E2F5, RBBP4, PPP3CB, COX15, CHST4, CDK10

Signature: Lymphoma_Satoh05_50genes
Supplementary Table 2 online. 50 genes expressed differentially in non-T cells between MS and controls. The 50 genes expressed differentially in non-T cells between MS and controls (CN) are listed with gene symbol  name  keyword for search  statistical significance (p-log)  average signal intensity  up- or down-regulation of the genes  and average increase (the mean of GEL in MS/GEL in CN). Top 30 genes are highlighted. GEL: gene expression level.
